P-type monovalent copper transporter activity
Xenopus laevis, Gene Ontology annotations

Enables the transfer of a solute or solutes from one side of a membrane to the other according to the reaction: ATP + H2O + Cu+(in) = ADP + phosphate + Cu+(out).

Identifier: GO:0140581
Parent terms: is a copper ion transmembrane transporter activity; is a P-type ion transporter activity; is a ATPase-coupled monoatomic cation transmembrane transporter activity
Aspect: molecular function
Evidence codes: IEA electronic annotation

Genes annotated directly (2):
- atp7a.L (ATPase copper transporting alpha L homeolog): enables, IEA
- atp7b.L (ATPase, Cu++ transporting, beta polypeptide L homeolog): enables, IEA
